Organism: Mus musculus
Source: Mouse Genome Informatics, Mammalian Phenotype annotations of single-gene genotypes

Genes whose perturbation gives this phenotype (1):
- Tgfb2 (transforming growth factor, beta 2): Tgfb2<tm1Doe>/Tgfb2<tm1Doe> PMID:9217007

Phenotype: patent pulmonary valve
the pulmonary valve remains open during the cardiac cycle
Identifier: MP:0010611
Synonyms: open pulmonic valve; patent pulmonic valve; patent right arterial valve; patent right semi-lunar valve; patent right semilunar valve
Parent terms: is a abnormal pulmonary valve morphology
